GO term: peptidoglycan transmembrane transporter activity
Species: Escherichia coli K-12
Database: Gene Ontology annotations
Description: Enables the transfer of peptidoglycans, a class of glycoconjugates found in bacterial cell walls, from one side of a membrane to the other.
Identifier: GO:0015647
Synonyms: murein transporter activity
Parent terms: is a macromolecule transmembrane transporter activity; is a carbohydrate derivative transmembrane transporter activity
Child terms with annotated genes: peptidoglycan peptide transmembrane transporter activity (7); lipid-linked peptidoglycan transporter activity (3)
Aspect: molecular function
Evidence codes: IDA direct assay

Genes annotated directly (1):
- ampG (muropeptide:H(+) symporter): enables, IDA PMID:12426329

Further genes annotated to more specific terms (10):
- ddpD (putative D,D-dipeptide ABC transporter ATP-binding subunit DdpD)
- ddpF (putative D,D-dipeptide ABC transporter ATP-binding subunit DdpF)
- ftsW (peptidoglycan glycosyltransferase FtsW)
- mrdB (peptidoglycan glycosyltransferase MrdB)
- murJ (lipid II flippase MurJ)
- nikE (Ni(2(+)) ABC transporter ATP binding subunit NikE)
- oppB (murein tripeptide ABC transporter/oligopeptide ABC transporter inner membrane subunit OppB)
- oppC (murein tripeptide ABC transporter/oligopeptide ABC transporter inner membrane subunit OppC)
- oppD (murein tripeptide ABC transporter/oligopeptide ABC transporter ATP binding subunit OppD)
- oppF (murein tripeptide ABC transporter/oligopeptide ABC transporter ATP binding subunit OppF)
